Compound: PD228935
Species: Homo sapiens
Database: Probes & Drugs

Targets (6):
- HSF1 (heat shock transcription factor 1): cellular pActivity 4.17
- KLF5 (KLF transcription factor 5): cellular pActivity 6.38
- PAX8 (paired box 8): cellular pActivity 5.62
- PHKA2 (phosphorylase kinase regulatory subunit alpha 2): biochemical pActivity 4.7
- PKM (pyruvate kinase M1/2): biochemical pActivity 4.65
- RORC (RAR related orphan receptor C): biochemical pActivity 6.32
